Organism: Mus musculus
Source: miEAA, miRWalk GO mature

microRNAs (25):
mmu-let-7b-5p, mmu-miR-124-3p, mmu-miR-136-5p, mmu-miR-149-5p, mmu-miR-15a-5p, mmu-miR-17-5p, mmu-miR-181a-5p, mmu-miR-190a-5p, mmu-miR-19b-3p, mmu-miR-223-3p, mmu-miR-24-3p, mmu-miR-26a-5p, mmu-miR-297a-5p, mmu-miR-301b-3p, mmu-miR-30e-5p, mmu-miR-324-3p, mmu-miR-340-5p, mmu-miR-34b-5p, mmu-miR-362-5p, mmu-miR-425-5p, mmu-miR-451a, mmu-miR-541-5p, mmu-miR-758-3p, mmu-miR-7b-5p, mmu-miR-9-5p

microRNA set: GO0034220 ion transmembrane transport
